negative regulation of toll-like receptor signaling pathway
Rattus norvegicus, Gene Ontology annotations

Any process that stops, prevents, or reduces the frequency, rate, or extent of toll-like receptor signaling pathway.

Identifier: GO:0034122
Synonyms: negative regulation of TLR signaling pathway; negative regulation of toll-like receptor signalling pathway
Parent terms: is a negative regulation of immune system process; is a negative regulation of signal transduction; is a regulation of toll-like receptor signaling pathway
Regulates: negatively regulates toll-like receptor signaling pathway
Child terms with annotated genes: negative regulation of MyD88-dependent toll-like receptor signaling pathway (6); negative regulation of MyD88-independent toll-like receptor signaling pathway (1)
Aspect: biological process
Evidence codes: IBA biological aspect of ancestor; IEA electronic annotation; IMP mutant phenotype; ISO sequence orthology; ISS sequence or structural similarity

Genes annotated directly (13):
- Gpr108 (G protein-coupled receptor 108): involved in, ISS; IBA; ISO
- Ikbip (IKBKB interacting protein): involved in, ISS
- Irak3 (interleukin-1 receptor-associated kinase 3): involved in, IEA; ISO
- Irf4 (interferon regulatory factor 4): acts upstream of or within, ISO
- Lgr4 (leucine-rich repeat-containing G protein-coupled receptor 4): involved in, ISS; IEA; ISO
- Lrrc14 (leucine rich repeat containing 14): involved in, ISS; IBA; ISO
- Mir140 (microRNA 140): involved in, IMP PMID:31376096
- Nfkbil1 (NFKB inhibitor like 1): involved in, ISS; IBA; IEA; ISO
- Nlrp6 (NLR family, pyrin domain containing 6): acts upstream of or within, ISO
- Otud4 (OTU deubiquitinase 4): involved in, IEA; ISO
- Ptgs2os (prostaglandin-endoperoxide synthase 2, opposite strand): acts upstream of or within, ISO
- Rnf115 (ring finger protein 115): involved in, IBA; IEA; ISO
- Tyro3 (TYRO3 protein tyrosine kinase): involved in, ISS; ISO

Genes annotated directly: involved in, ISO (10):
- Arrb2 (arrestin, beta 2)
- Mir17 (microRNA 17)
- Pik3ap1 (phosphoinositide-3-kinase adaptor protein 1)
- Cactin (cactin, spliceosome C complex subunit)
- Smpdl3b (sphingomyelin phosphodiesterase, acid-like 3B)
- Gps2 (G protein pathway suppressor 2)
- Mir106a (microRNA 106a)
- Ywhae (tyrosine 3-monooxygenase/tryptophan 5-monooxygenase activation protein, epsilon)
- Mir19a (microRNA 19a)
- Pdpk1 (3-phosphoinositide dependent protein kinase-1)

Further genes annotated to more specific terms (7):
Sarm1, Cd300a, Tgfb1, Smad6, Cd300lf, Smurf1, Smurf2
